GO term: cytoskeletal matrix organization at active zone
Species: Canis lupus familiaris
Database: Gene Ontology annotations
Description: The assembly and arrangement of cytomatrix proteins to form complexes in the cell cortex beneath the active zone, i.e. just beneath the presynaptic plasma membrane.
Identifier: GO:0048789
Synonyms: cytoskeletal matrix organisation at active zone
Parent terms: is a cortical cytoskeleton organization
Aspect: biological process
Evidence codes: IEA electronic annotation

Genes annotated directly (1):
- NLGN1 (neuroligin 1): involved in, IEA
